autosomal recessive intellectual developmental disorder 37
Homo sapiens, Rat Genome Database disease ontology annotations

An autosomal recessive intellectual developmental disorder that has material basis in homozygous mutation in the ANK3 gene on chromosome 10q21.

Identifier: DOID:0081202
Synonyms: ANK3-RELATED CONDITION; INTELLECTUAL DISABILITY-HYPOTONIA-SPASTICITY-SLEEP DISORDER SYNDROME; mental retardation, autosomal recessive 37; MRT37
Parent terms: is a autosomal recessive intellectual developmental disorder
Evidence codes: IAGP association of genotype and phenotype

Genes annotated directly (2):
- ANK3 (ankyrin 3): IAGP from ClinVar; IAGP from OMIM; IAGP from ClinVar PMID:23390136; 2 more
- SHANK3 (SH3 and multiple ankyrin repeat domains 3): IAGP from ClinVar PMID:25741868
